# immunoproteasome

Organism: Homo sapiens
Source: Harmonizome dataset CORUM Protein Complexes
Set type: protein complex
Association: protein-protein complex associations from curated complexes
Measurement: association by literature curation

Genes (14):
- PSMA1 (proteasome 20S subunit alpha 1)
- PSMA2 (proteasome 20S subunit alpha 2)
- PSMA3 (proteasome 20S subunit alpha 3)
- PSMA4 (proteasome 20S subunit alpha 4)
- PSMA5 (proteasome 20S subunit alpha 5)
- PSMA6 (proteasome 20S subunit alpha 6)
- PSMA7 (proteasome 20S subunit alpha 7)
- PSMB1 (proteasome 20S subunit beta 1)
- PSMB10 (proteasome 20S subunit beta 10)
- PSMB2 (proteasome 20S subunit beta 2)
- PSMB3 (proteasome 20S subunit beta 3)
- PSMB4 (proteasome 20S subunit beta 4)
- PSMB8 (proteasome 20S subunit beta 8)
- PSMB9 (proteasome 20S subunit beta 9)

Link: http://mips.helmholtz-muenchen.de/genre/proj/corum/complexdetails.html?id=39
